GO term: BRE binding
Species: Gallus gallus
Database: Gene Ontology annotations
Description: Binding to a BRE RNA element (Bruno response element).
Identifier: GO:0042835
Parent terms: is a RNA binding
Aspect: molecular function
Evidence codes: TAS traceable author statement

Genes annotated directly (1):
- CELF2 (CUGBP Elav-like family member 2): enables, TAS PMID:15226369
